GO term: 5'-flap endonuclease activity
Species: Dictyostelium discoideum
Database: Gene Ontology annotations
Description: Catalysis of the cleavage of a 5' flap structure in DNA, but not other DNA structures; processes the 5' ends of Okazaki fragments in lagging strand DNA synthesis.
Identifier: GO:0017108
Synonyms: 5' flap endonuclease activity
Parent terms: is a DNA endonuclease activity, producing 5'-phosphomonoesters; is a flap endonuclease activity
Aspect: molecular function
Evidence codes: IBA biological aspect of ancestor; IEA electronic annotation

Genes annotated directly (1):
- repG (flap structure specific endonuclease 1): enables, IBA; IEA

Genes annotated directly: enables, IBA (4):
DDB_G0281151, mtmr15, DDB_G0274777, exo1
